# positive regulation of extracellular matrix assembly (GO:1901203)

Organism: Mus musculus
Source: miEAA, GO Annotations indirect mature

microRNAs (17):
- mmu-miR-124-3p
- mmu-miR-124-5p
- mmu-miR-136-5p
- mmu-miR-140-5p
- mmu-miR-145a-5p
- mmu-miR-202-3p
- mmu-miR-202-5p
- mmu-miR-23b-3p
- mmu-miR-23b-5p
- mmu-miR-24-3p
- mmu-miR-27a-3p
- mmu-miR-27b-3p
- mmu-miR-324-3p
- mmu-miR-343
- mmu-miR-3473c
- mmu-miR-712-5p
- mmu-miR-7b-5p
